Organism: Homo sapiens
Source: miEAA, NPInter mature

microRNAs (56):
hsa-miR-616-3p hsa-miR-4255 hsa-miR-4291 hsa-miR-526a-5p hsa-miR-518e-3p hsa-miR-148b-3p hsa-miR-29b-2-5p hsa-miR-519b-3p hsa-miR-370-3p hsa-miR-518d-3p hsa-miR-200a-3p hsa-miR-519a-3p hsa-miR-519d-3p hsa-miR-34b-3p hsa-miR-106b-3p hsa-miR-106a-3p hsa-miR-615-3p hsa-miR-653-5p hsa-miR-17-3p hsa-miR-29b-1-5p hsa-miR-4269 hsa-miR-509-3p hsa-miR-93-3p hsa-miR-152-3p hsa-miR-449c-3p
hsa-miR-154-3p hsa-miR-20a-3p hsa-miR-2115-3p hsa-miR-641 hsa-miR-520c-3p hsa-miR-377-3p hsa-miR-20b-3p hsa-miR-30d-3p hsa-miR-526b-3p hsa-miR-205-3p hsa-miR-30e-3p hsa-miR-522-3p hsa-miR-519c-3p hsa-miR-30a-3p hsa-miR-502-3p hsa-miR-148a-3p hsa-miR-523-3p hsa-miR-3193 hsa-miR-125b-2-3p hsa-miR-518f-3p hsa-miR-10b-3p hsa-miR-487a-3p hsa-miR-624-3p hsa-miR-4328 hsa-miR-1910-5p
hsa-miR-1283 hsa-miR-411-3p hsa-miR-570-3p hsa-miR-141-3p hsa-miR-187-3p hsa-miR-4276

microRNA set: AKTIP
